GO term: intrinsic apoptotic signaling pathway in response to osmotic stress
Species: Mus musculus
Database: Gene Ontology annotations
Description: The series of molecular signals in which an intracellular signal is conveyed to trigger the apoptotic death of a cell. The pathway is induced in response to changes in intracellular ion homeostasis, and ends when the execution phase of apoptosis is triggered.
Identifier: GO:0008627
Parent terms: is a cellular response to osmotic stress; is a intrinsic apoptotic signaling pathway
Aspect: biological process
Evidence codes: IDA direct assay; IMP mutant phenotype

Genes annotated directly (2):
- Casp3 (caspase 3): involved in, IDA PMID:21716255
- Scn2a (sodium channel, voltage-gated, type II, alpha): acts upstream of or within, IMP PMID:10827969
